# RP11-255B23.3

Organism: Homo sapiens
Source: miEAA, NPInter mature

microRNAs (1):
- hsa-miR-106a-3p
